PFOCR Pathway Figure Associations 2023
Organism: Homo sapiens
Source: Harmonizome

## PMC3185509__F3
Innate immune evasion mechanisms of HSV (Pathway Figure Optical Character Recognition, )
Genes: IRF3, MAVS, RNASEL, TLR2, TLR3, TLR9

## PMC2822937__F7
Downstream effectors of the ErbB receptor signalling pathway (Pathway Figure Optical Character Recognition, )
Genes: EGFR, ERBB2, ERBB3, ERBB4, GRB2, PTEN

## PMC2756021__F3
Neuroprotective Effects of the Complement Terminal Pathway During Demyelination: Implications for Oligodendrocyte Survival (Pathway Figure Optical Character Recognition, )
Genes: BAD, BAX, BID, FAS

## PMC3161051__F7
Rad6B/Beta-catenin regulation in breast cancer cells with autocrine Wnt activity (Pathway Figure Optical Character Recognition, )
Genes: APC, CAT, LRP5, LRP6, NIN

## PMC2586079__F1
COMPLEMENT ACTIVATION FRAGMENT Bb IN EARLY PREGNANCY AND SPONTANEOUS PRETERM BIRTH (Pathway Figure Optical Character Recognition, )
Genes: C2, C5, MASP2

## PMC3096502__F2
Overview of the NER pathway (Pathway Figure Optical Character Recognition, )
Genes: DDB1, DDB2, ERCC1, XPC

## PMC1297590__F2
Ubiquitination of key signaling in anergic T cells (Pathway Figure Optical Character Recognition, )
Genes: CD28, CD86, FOS, ITCH, JUN, NEDD4

## PMC2413267__F1
Wnt Signaling and Skeletal Development (Pathway Figure Optical Character Recognition, )
Genes: APC, LRP5, LRP6

## PMC1584297__F9
Cross-talk between the NFKB and the STAT3 pathways (Pathway Figure Optical Character Recognition, )
Genes: IL6, IL6R, STAT3

## PMC2696566__F2
Synergistic combinations of signaling pathway inhibitors: Mechanisms for improved cancer therapy (Pathway Figure Optical Character Recognition, )
Genes: ATM, ATR, CDC25C, PARP1

## PMC3248184__F1
YB-1 drives preneoplastic progression: Insight into opportunities for cancer prevention (Pathway Figure Optical Character Recognition, )
Genes: GSK3B, PDK1, SRC

## PMC2818736__F1
Colorectal cancer (CRC) stem cell model (Pathway Figure Optical Character Recognition, )
Genes: APC, SMAD3, SMAD4, TCF4

## PMC2886330__F1
Simplified diagram of the two major pathways affected by EGFR-mediated signaling in malignant glioma cells (Pathway Figure Optical Character Recognition, )
Genes: EGFR, MTOR, PTEN

## PMC2720607__F2
Principal enzymes and substrates of the folate pathway involved in formation of tetrahydrofolate (THF) and its utilisation in the thymidylate cycle (Pathway Figure Optical Character Recognition, )
Genes: DHFR, DHPS, FPGS

## PMC2820687__F2
Some of the pathways that may contribute to the expression of D3 in pathologic ventricular remodeling (Pathway Figure Optical Character Recognition, )
Genes: DIO3, SHH, SMAD4

## PMC3034442__F3
Glycine synthesis and degradation (Pathway Figure Optical Character Recognition, )
Genes: AMT, DLD, GCSH, GLDC

## PMC2894449__F1
Stages of apoptotic cell engulfment and associated cell signaling events that regulate each stage (Pathway Figure Optical Character Recognition, )
Genes: CD14, CD36, CR1, GAS6, LAMP2

## PMC3193940__F2
An array of cellular stressors can perturb the folding environment in the endoplasmic reticulum (ER) leading to unfolded or misfolded protein (Pathway Figure Optical Character Recognition, )
Genes: ATF4, ATF6, BCL2, RCAN1, TRAF2, XBP1

## PMC3061571__F2
Two different ubiquitin ligases control the stability of the Aurora-A and Polo-like kinases (Pathway Figure Optical Character Recognition, )
Genes: APC, CDC20, CDC26, CDH1, CHFR, PLK1

## PMC2922222__F1
Conserved ATR→CHK1 checkpoint signaling pathway in eukaryotes (, ) (Pathway Figure Optical Character Recognition, )
Genes: ATR, ATRIP, TOPBP1

## PMC3073335__F2
RNA helicases of the RIG-I-like receptor (RLR) family play a crucial role in the innate antiviral response (Pathway Figure Optical Character Recognition, )
Genes: IRF3, IRF7, IRF9, STAT2

## PMC3210079__F8
Jagged1 functions downstream of Twist1 in the specification of the coronal suture and the formation of a boundary between osteogenic and non-osteogenic cells (Pathway Figure Optical Character Recognition, )
Genes: EPHA4, HES1, NOTCH2, SMAD1, SMAD3, TWIST1

## PMC3104248__F1
MTOR signaling pathway (Pathway Figure Optical Character Recognition, )
Genes: GSK3B, IRS1, PDK1, RHEB, TSC1, TSC2

## PMC2349095__F2
Triggering and amplification of the Wnt/Beta-catenin pathway in osteocytes in response to load (Pathway Figure Optical Character Recognition, )
Genes: ILK, LRP5, SOST, TF

## PMC3132612__F2
The major signal transduction pathway in the ER stress response (Pathway Figure Optical Character Recognition, )
Genes: ATF4, ATF6, TRAF2, XBP1

## PMC3098789__F6
Portion of the 'Toll-like Receptor Signaling' pathway for two representative cell lines (Pathway Figure Optical Character Recognition, )
Genes: CASP8, FADD, TLR9

## PMC3012432__F7
Diagram illustrating the PS-Tyro3-Akt cell survival signaling pathways (Pathway Figure Optical Character Recognition, )
Genes: BAD, BAX, MDM2, TYRO3

## PMC2814453__F1
Coupling between Akt-mediated cellular energy metabolism, cell survival and proliferation (Pathway Figure Optical Character Recognition, )
Genes: MTOR, PDK1, PTEN, RHEB, TSC1, TSC2

## PMC2577794__F1
Uncovering cryptic genetic variation in C (Pathway Figure Optical Character Recognition, )
Genes: ADAM10, EGF, EGFR, GRB2

## PMC3124513__F6
Integrated Bio-Entity Network: A System for Biological Knowledge Discovery (Pathway Figure Optical Character Recognition, )
Genes: CEBPA, FPR1, IL2, KCNK3, PTK2B, TPM3

